Organism: Saccharomyces cerevisiae
Source: YeastEnrichr library KEGG 2019
Set type: genes taking part in a curated pathway

Genes (21):
FIG4 LSB6 PIS1 INO1 MSS4 INM1 TPI1 IPK1 INP51 ARG82 PIK1 INM2 YMR1 INP52 INP54 STT4 PLC1 INP53 VPS34 SAC1 FAB1

Gene set: Inositol phosphate metabolism
